Organism: Mus musculus
Source: miEAA, miRTarBase mature

microRNAs (6):
- mmu-miR-425-5p
- mmu-miR-15a-5p
- mmu-miR-19b-3p
- mmu-miR-451a
- mmu-miR-24-3p
- mmu-miR-30e-5p

microRNA set: Avl9
